Organism: Mus musculus
Source: Rat Genome Database disease ontology annotations
Evidence codes: IMP mutant phenotype; ISO sequence orthology

Genes annotated directly (5):
- Ercc2 (excision repair cross-complementing rodent repair deficiency, complementation group 2): IMP PMID:10416615; IMP PMID:23046824; ISO from ClinVar PMID:11335038
- Ercc3 (excision repair cross-complementing rodent repair deficiency, complementation group 3): ISO PMID:9012405
- Mplkip (M-phase specific PLK1 intereacting protein): ISO from CTD
- Plk1 (polo like kinase 1): ISO from ClinVar PMID:25741868
- Tars1 (threonyl-tRNA synthetase 1): ISO from ClinVar PMID:25741868

Further genes annotated to more specific terms (7):
Aars1, Cirop, Cldn10, Gtf2e2, Gtf2h5, Mars1, Rnf113a1

Disease: trichothiodystrophy
A syndrome characterized by sparse, brittle, sulfur-deficient hair that is easily broken and in more severe cases delayed development, significant intellectual disability, and recurrent infections.
Identifier: DOID:0111866
Synonyms: ichthyosiform erythroderma with hair abnormality and mental and growth retardation; PIBIDS Syndrome; Pollitt syndrome; Trichothiodystrophies; trichothiodystrophy syndrome; trichothiodystrophy syndromes
Parent terms: is a syndrome; is a Skin Abnormalities; is a Genetic Skin Diseases; is a Multiple Abnormalities
Child terms with annotated genes: HELIX syndrome (1); nonphotosensitive trichothiodystrophy (6); photosensitive trichothiodystrophy (5)
